# cataract 38

Organism: Xenopus laevis
Source: Alliance of Genome Resources disease annotations
Evidence codes: IEA electronic annotation

A cataract that has material basis in homozygous mutation in the AGK gene on chromosome 7q34.

Associated genes (2):
- agk.S (acylglycerol kinase S homeolog): implicated via orthology, IEA based on AGK (Hsa)
- agk.L (acylglycerol kinase L homeolog): implicated via orthology, IEA based on AGK (Hsa)

Identifier: DOID:0110245
Synonyms: AGK-related disorder; AGK-related disorders; CATARACT, AUTOSOMAL RECESSIVE CONGENITAL 5; CATC5; CTRCT38
Parent terms: is a autosomal recessive disease; is a cataract
